Phenotype: Intralobular septal thickening
Species: Homo sapiens
Database: Human Phenotype Ontology gene annotations
Description: Intralobular septal thickening is a computed tomography finding of increased width of the walls (septa) within a pulmonary lobule. Secondary pulmonary lobules represent a cluster of up to 30 acini 9 supplied by a common distal pulmonary artery and bronchiole. These clustered acini are bounded by interstitial fibrous septa (interlobular septa) which outline an irregular polyhedron of varying size between 1 and 2.5 cm. Interlobular septal thickening is seen on chest radiographs as thin linear opacities at right angles to and in contact with the lateral pleural surfaces near the lung bases. In contrast, intralobular septal thickening are visible as fine linear opacities in a lobule when the intralobular interstitial tissue is abnormally thickened. When numerous, they may appear as a fine reticular pattern.
Identifier: HP:0033638
Synonyms: Intralobular lines
Parent terms: is a Pulmonary interstitial thickening

Genes with this phenotype in their diseases (2):
- SFTPC (surfactant protein C): surfactant metabolism dysfunction, pulmonary, 2 (OMIM:610913, 2/6)
- SFTPA1 (surfactant protein A1): interstitial lung disease 1 (OMIM:619611, 1/4)
